# MAZ (MYC associated zinc finger protein)

Organism: Homo sapiens
Source: ChEA3 tissue library, colon
Content: genes co-expressed with the factor in samples of this tissue

Co-expressed genes (300):
NEURL4, RAB1B, C6orf47, OVCA2, VPS51, MSH5-SAPCD1, NAA60, ABHD16A, SAPCD1, PCBP2, SLX1A, SPNS1, METTL17, CAPN3, CYP4F35P, INCA1, ALX3, CDK3, ARL6IP4, CDRT15, RP11-392E22.5, ZBED1, CYP4F29P, NRN1L, RP11-574K11.31,
RP11-295P9.13, BAHD1, RP11-106M3.2, RP13-512J5.1, NPPA, RP4-777O23.3, FAM27B, STRIP1, CPLX3, AC073464.7, ZNF337, KRTAP5-2, FAM90A2P, CELF6, PTCHD3P1, RAB28P5, AC213203.1, RP3-465N24.5, AGAP9, PINK1, E2F4, RP11-392E22.9, NUP210P3, KRT73, ERMAP,
RP11-141C7.2, NKX2-2, RP11-894J14.5, NKX6-2, ZCCHC18, AC144568.4, FAM25A, RP11-763B22.3, KDM8, CTC-459F4.6, ANTXRLP1, RP11-403P17.5, PFN1P6, MED28P7, AC090958.5, RP11-690I21.3, ENPP7P4, SULT1A3, SPDYE18, RIOX1, RP11-141C7.5, RP11-551L14.8, AC010642.2, TEX21P, HMGB1P35,
CSPG4P10, PFN1P3, RP11-248C1.3, AC114737.3, MT1CP, DEFB109D, AGAP6, RP11-262H14.11, CTXN2, AC007228.8, RP1-172N19.1, RP11-15B24.3, SULT1A4, RAB40AL, IFITM4P, AC131097.4, RP11-214K3.25, RP11-55J15.2, CLDN34, KCNIP2, RPSAP41, RP11-303G3.6, FAM25G, ENPP7P7, RP11-419C5.2,
PGBD4P3, RP11-157L3.6, AC130709.1, HMGN2P47, GLUD1P6, ENPP7P3, RP11-433C9.3, RP5-937E21.8, RP11-343C2.9, AP002884.2, GFER, PPP1R2P1, RP11-496H1.1, FAM238A, CTC-295J13.3, RP11-204M4.2, RP11-481L19.3, AC009120.3, RP11-382B18.5, RP11-756A22.7, TRGV1, MOXD2P, RP11-12A20.11, CTD-2313N18.7, GIMD1,
RP11-369J21.13, PRSS51, BTNL10P, OR2A1, DEFB131A, RP11-119D9.4, RP11-481L19.2, CTD-2574D22.6, SIGLEC22P, DEFB109B, CTD-2207L17.1, DCST1, RP11-403I13.9, RP11-84A14.6, RFPL1, RP11-12A20.13, KIF28P, XX-FW81066F1.2, RP11-885B4.2, RP11-403I13.4, UOX, RP3-511B24.5, OR5BK1P, GPR79P, VPS11,
RPS21P4, GRIFIN, FAM25BP, SERGEF, HCG27, AC025263.3, PLGLA, PFN1P4, RP4-614O4.11, NBPF5P, SPINK7, ACR, CCL27, LIAT1, RP11-23J9.7, AC073135.8, CICP6, DASS-23B5.1, ENPP7P2, AC018804.6, AP005242.1, BP-2171C21.2, RP11-23J9.6, ST3GAL1P1, HMGN2P35,
AC016582.2, RP11-1221G12.2, PDZK1P1, RP13-210D15.4, RP11-64D22.5, HMGN2P38, CYP4F24P, AC004381.8, FAM86HP, C5orf67, ETDB, RPL13P6, RP11-113C12.4, AC005779.2, RP13-210D15.9, OR8T1P, ENPP7P1, PTP4A1P6, PARP4P3, KCNK4, SMIM10L2B, RP11-74M13.5, DEFB109A, ERLEC1P1, RP11-266K4.1,
RP11-553K23.2, AGAP7P, CEACAM20, GJA9, MRPL35P3, HCG22, TTC36, PFN1P10, NUPR2, KRT89P, SEC16B, CSPG4P5, ULK4P2, RP11-404P21.9, AGAP5, CYP4A26P, ACOT6, SLC6A21P, AC010547.9, BMS1P7, HSFY2, RP11-343C2.7, OR52H2P, UBE2Q2P11, AC007283.4,
ZNF839P1, THBS3, RP13-33H18.1, SERTM2, OR5AH1P, GPR162, FBXL19, ZNF883, AF011889.5, PDXDC1, CSPG4P13, RP11-402G3.5, RP11-508N22.9, FBP2, CDRT15P1, TDH, RP11-192I24.1, RP11-402G3.3, RP11-69H7.2, CALR4P, RP11-727A23.8, NUS1P2, CH17-478G19.2, RP11-474N8.9, ABCB1,
RP11-50E11.2, GABARAPL3, COL6A4P2, ZNF705A, SMURF2P1, AC055876.1, MGAM2, HMGN2P27, AC092651.1, RBMY2EP, TPBGL, ZFP92, RP11-453E17.3, PPP1R2P2, OR52V1P, CCDC179, DEXI, RP11-100G15.12, BMS1P3, RP11-949J7.8, GOLGA8M, PZP2P, HNRNPA1P62, EDC4, OR6E1P,
SHISA6, FAM86FP, LILRP2, R3HDML, CTD-2547E10.6, RP11-403F21.4, RP11-505K9.4, AGAP10P, CLEC20A, U82670.9, RP11-440I14.4, RP11-100G15.10, POLR1H, AC023908.1, GPR61, PPP2R2D, CR848007.2, RP11-495P10.10, PFN1P8, RP11-330M2.4, RP11-98L12.2, AGAP4, CDIPTOSP, R3HDM2, RP11-250H24.2
